Organism: Arabidopsis thaliana
Source: Gene Ontology annotations
Aspect: molecular function
Evidence codes: IDA direct assay

Genes annotated directly (1):
- ABCC5 (multidrug resistance-associated protein 5): enables, IDA PMID:14684837

GO term: sulfonylurea receptor activity
Combining with sulfonylurea, and transmitting the signal from one side of the membrane to the other to initiate a change in cell activity.
Identifier: GO:0008281
Synonyms: sulphonylurea receptor activity
Parent terms: is a transmembrane signaling receptor activity
